Organism: Gallus gallus
Source: miEAA, GO Annotations indirect mature

microRNAs (2):
gga-miR-199-5p, gga-miR-23b-5p

microRNA set: protein localization to microtubule (GO:0035372)
